# Vascular Malformations

Organism: Rattus norvegicus
Source: Rat Genome Database disease ontology annotations
Evidence codes: ISO sequence orthology

A spectrum of congenital, inherited, or acquired abnormalities in BLOOD VESSELS that can adversely affect the normal blood flow in ARTERIES or VEINS. Most are congenital defects such as abnormal communications between blood vessels (fistula), shunting of arterial blood directly into veins bypassing the CAPILLARIES (arteriovenous malformations), formation of large dilated blood blood-filled vessels (cavernous angioma), and swollen capillaries (capillary telangiectases). In rare cases, vascular malformations can result from trauma or diseases.

Genes annotated directly (12):
- Agt (angiotensinogen): ISO PMID:21955427; ISO PMID:24219762
- Tek (TEK receptor tyrosine kinase): ISO from ClinVar PMID:19079259
- Dll4 (delta like canonical Notch ligand 4): ISO PMID:21955427; ISO PMID:24219762
- Braf (B-Raf proto-oncogene, serine/threonine kinase): ISO from ClinVar PMID:14681681
- Kras (KRAS proto-oncogene, GTPase): ISO from ClinVar PMID:15696205
- Pik3ca (phosphatidylinositol-4,5-bisphosphate 3-kinase, catalytic subunit alpha): ISO from ClinVar PMID:15647370; ISO PMID:25958091
- Idh2 (isocitrate dehydrogenase (NADP(+)) 2): ISO from ClinVar
- Notch1 (notch receptor 1): ISO PMID:21955427; ISO PMID:24219762
- Nras (NRAS proto-oncogene, GTPase): ISO from ClinVar PMID:12727991
- Pik3r1 (phosphoinositide-3-kinase regulatory subunit 1): ISO from ClinVar PMID:25741868
- Map2k1 (mitogen activated protein kinase kinase 1): ISO from ClinVar PMID:25741868
- Yes1 (YES proto-oncogene 1, Src family tyrosine kinase): ISO from CTD PMID:24478334

Further genes annotated to more specific terms (131):
Il17rd Ctbp2 Pdgfra Mir210 Notch2 Pdcd10 Ccdc40 Celsr1 Bclaf1 Nup153 Gna11 Ttc7a Map4k4 Wnt4 Odad4 Cdh2 Srcap Arhgap5 Ptgis Gnaq Fgf2 Des Vegfa Tpm1 Smad4
Tcf20 Kmt2d Ddx3x Rbp4 Myrf Setd5 Flt1 mt-Nd5 Usp9x Pitpnm3 Ggcx Kdr Eng Pik3c2g Mpdz Lemd3 Cyp2e1 Nfix Nos3 Glmn Ahr Tnf Pkd1l1 Kat6a Rasa1
Col4a1 Pabpc1 Mir214 Dyrk1a Ciao3 Sars1 Arrb2 Ccm2 Cnot1 Notch4 Krit1 Slc2a10 Egfr Efemp2 Crebbp Col1a1 Cfap300 Chd7 Pon1 Elmo2 Stambp Lztr1 Ankrd1 Aloxe3 Gdf2
Mus81 Emilin1 Bmp2 Smad2 Mmp9 Ackr1 Kcnt1 Frg1 Mir34a Adgrv1 Cdc42 Angpt2 Gata4 Gna14 Gja4 Map3k3 Cfap46 Tmem67 Pten Ccnh Brca1 Map2 Cbfb Gart Il6
Dnaaf1 Cnn2 Utp20 Mmp2 Fgb Kat6b Tgfb1 Gli2 Notch3 Ace Cul9 Mir486 Ephb4 Dnah5 Prex2 Cdc27 Cand2 Timp4 Cacna1h Nodal Mir10a RT1-Db1 Mir193a Ift88 Cfap53
Ptpn11 Nlrp3 Psen1 Zfyve16 Acvrl1 Arrb1

Identifier: DOID:9003191
Synonyms: Vascular Malformation
Parent terms: is a Cardiovascular Abnormalities
Child terms with annotated genes: arterial tortuosity syndrome (5); CLOVES syndrome (3); familial multiple nevi flammei (4); retinal arterial tortuosity (2); arteriovenous malformation (58); hereditary hemorrhagic telangiectasia (9); scimitar syndrome (7); Central Nervous System Vascular Malformations (36); Microcephaly-Capillary Malformation Syndrome (1); Vascular Fistula (15); Pulmonary Atresia (25); Primary Intraosseous Vascular Malformation (1); Single Umbilical Artery (22); Patent Ductus Venosus (2)
